Transcription factor: pds5 (precocious dissociation of sisters 5)
Species: Drosophila melanogaster
Database: TFLink, small- and large-scale evidence

Targets (1335):
14-3-3epsilon, 14-3-3zeta, 18w, 18w-RA, a6, Aatf, ab, abd-A, Abd-B, Abl, Abp1, AcCoAS, Acsl, Acsl-RA, Acsx1R, Acsx2, Act42A, Adar, Adss, AGBE, AGBE-RA, Agps, agt, AkhR, Ald1,
Alg1, Alk, Alp12, alph, alph-RE, alphaTub84B, AlstR-RB, alt, Amph, Anp32a, AnxB11, aop, AP-2alpha, Apc, Appl, Aps, apt, apt-RB, aqz, Argk2, Art4, Asator, ASPP, AstA-R1, Atg8a,
atl, Atox1, ATP8A, Atpalpha, ATPsynC, ATPsynF, AttD, Awh, Axn, B4, Baldspot, ball, bam, bark, bcd, BcDNA.GH02439, BcDNA.GH02712, BcDNA.GH03108, beat-IIIc, bel, betaCOP, betaTub60D, BicD, Bicra, blow,
blow-RA, blow-RB, boi, boi-RD, Boot, br, brat, Brca2, brv3, BTBD9, Btk, Bub1, BuGZ, Bx, c11.1, C15, CadN, Caf1-180, Caf1-180-RB, CAP, caps, capu, CASK, Golgin97, CDase,
Cdc6, CG10011, CG10026, CG10232, CG10260-RB, CG10283, CG10283-RB, CG10332, CG10348, CG10433, CG10479, CG10508, CG10508-RG, CG10508-RH, CG10510, CG10581, CG10600, CG10602, CG10631, CG1092, CG10947, CG10949, CG11030, CG11044, CG11050,
CG11071-RA, CG11138-RC, CG11145, CG11145-RA, CG11333, CG11352-RD, CG11426, CG1146, CG11608, CG11608-RA, CG11714, CG11815, CG11838-RB, CG11870-RC, CG11872-RA, CG11873-RA, CG11882, CG11963-RB, CG11964, CG11983, CG12054, CG12065, CG12075, CG12078, CG12112,
CG12159, CG12159-RA, CG12214-RB, CG12395, CG12520, CG12617, CG12617-RA, CG12772-RA, CG12849, CG12851, CG12974, CG12984, CG12984-RA, CG12986, CG13077, CG13087-RA, CG13185, CG13252, CG13300, CG13339, CG13339-RA, CG13484, CG13501, CG13531, CG13560,
CG13560-RA, CG13689, CG13707, CG13762-RB, CG13800-RA, CG13806, CG13893, CG13896, CG13912, CG13917, CG13949, CG13970, CG13970-RA, CG14135, CG14186, CG14321, CG14321-RA, CG14322, CG14323, CG14324, CG14324-RA, CG14339, CG14414, CG14481, CG14545,
CG14656-RA, CG14710, CG14755-RA, CG14762, CG14762-RA, CG14795, CG14810, CG1486, CG14860, CG14903, CG14929-RA, CG14968, CG15019, CG15025, CG15082, CG15097, CG15120, CG15120-RA, CG15160, CG15213, CG15279, CG15404, CG15404-RA, CG15517, CG15528,
CG15544, CG15609-RE, CG15629, CG15747, CG15822, CG1607, CG1648, CG1677, CG16849-RA, CG16903, CG17078, CG17370-RC, CG17544, CG17681, CG17681-RA, CG17735-RB, CG17746, CG17834, CG17855, CG18135, CG18135-RA, CG18135-RC, CG18135-RD, CG18528, CG1896,
CG1943, CG1998, CG2006, CG2017, CG2059, CG2082, CG2246, CG2321, CG2790, CG2875, CG2901, CG2921, CG2924, CG2991, CG2993, CG30065, CG30076, CG3009, CG30122, CG30122-RB, CG30289, CG30377, CG30377-RA, CG30389, CG3040,
CG30492, CG30492-RE, CG3097, CG31036, CG31038, CG31038-RC, CG3104, CG31041, CG31041-RA, CG31063, CG31075, CG31076, CG31123, CG31279, CG31279-RB, CG31337, CG31619-RB, CG31626, CG31626-RB, CG31637, CG3164, CG31705, CG31798, CG31848, CG31848-RA,
CG31928, CG32017, CG32071, CG32194, CG32301, CG32301-RC, CG32306-RD, CG32320, CG3246, CG32521-RA, CG32647, CG32700, CG32717-RA, CG32782-RC, CG32812, CG33047, CG33080, CG33111, CG33138-RA, CG33170, CG33170-RA, CG33177, CG33232-RA, CG33272, CG33463,
CG33465, CG33465-RB, CG33484-RA, CG33515-RA, CG3358, CG33626, CG33632, CG33977-RA, CG34005, CG34005-RA, CG34005-RB, CG34021, CG34021-RA, CG34033, CG34033-RA, CG34054, CG34054-RA, CG34133, CG34164, CG34244, CG34299, CG34339-RB, CG34345, CG34346-RD, CG34347,
CG34352-RA, CG3548, CG3626, CG3698, CG3703, CG3726, CG3748, CG3764, CG3847, CG3918, CG4174, CG42238, CG42238-RA, CG42268, CG42286-RA, CG42313-RA, CG42321-RH, CG42340, CG42353, CG42354, CG4238, CG42388-RF, CG42389-RG, CG42495, CG42671,
CG42680, CG42711, CG42747, CG42788, CG42806-RB, CG42810, CG42813-RA, CG42832, CG4286, CG4293, CG43066, CG43103-RA, CG43163, CG43293, CG43658, CG43796, CG43844, CG43886, CG44044, CG44085, CG44245, CG4496, CG45086, CG45263, CG4612,
CG46311, CG46314, CG46385, CG4860, CG4927, CG4949, CG4970, CG5087, CG5149, CG5180, CG5191, CG5273, CG5292, CG5646, CG5674, CG5758, CG5767, CG5823, CG5886, CG5888, CG5913, CG5953, CG5973, CG6023, CG6040,
CG6094, CG6106, CG6195, CG6329, CG6330, CG6333, CG6428, CG6465, CG6470, CG6497, CG6785, CG6791, CG6928, CG6983, CG7029, CG7049, CG7120, CG7156, CG7168, CG7227, CG7460, CG7509, CG7530, CG7582, CG7692,
CG7737, CG7755, CG7781, CG7785, CG7906, CG7985, CG7987, CG7991, CG8034, CG8036, CG8132, CG8173, CG8176, CG8180, CG8249, CG8281, CG8468, CG8490, CG8500, CG8600, CG8675, CG8679, CG8765, CG8861, CG8908,
CG9003, CG9008, CG9030, CG9044, CG9171, CG9216, CG9331, CG9344, CG9380, CG9399, CG9480, CG9485, CG9626, CG9737, CG9920, CG9921, CG9932, CG9945, CG9988, CheA56a, CheB93b, CheB93b-RA, chic, chico, chif,
chn, chrb, cib, cic, cindr, Cip4, Cip4-RB, CkIIalpha-i3, Cks30A, Cks85A, CLIP-190, Cln7, cnc, cnn, cno, Col4a1, comm, comm2, Con, Coq2, cora, COX5B, COX7AL2, cpa, cpo,
Cpr, Cpr62Ba, Cpr62Ba-RB, crc, CrebB, crp, CSN6, csw, ct, CT19744, CtBP, ctrip, cuff, Cul1, Cul5, cv-2, Cyfip, Cyp1, Cyp6a16, D19B, DAAM, dally, dati, daw, dco,
Dd, Desat1, Dhc36C, Diap1, Dic1, did, dikar, dl, Dlg5, dmrt93B, Dmtn, Dna2, DnaJ-H, DnaJ-H-RB, DNAlig3, dnc, Dolk, Dp, Dp1, DPCoAC, Dph2, Dph4, Dpm3, dpn, dpp,
dpr18, dpr2, dre4, Drice, drl, drongo, drongo-RC, drongo-RE, Drp1, Dscam1, Dsp1, Duba, DUBAI, Dyb, Dyb-RC, Dyrk2, Dys, E(bx), E(spl)m3-HLH, E(spl)mbeta-HLH, E23, E2f1, E3, Eaf, Eaf6,
eag, Eb1, Eb1-RA, Eb1-RF, ec, ecd, EcR, Edg84A, EDTP, eff, Egfr, egh, egl, Eglp1, Eglp4, Eh, Ehbp1, eIF2Bepsilon, eIF3d1, eIF4E1, eIF4G2, Eip63E, Eip74EF, Eip75B, Eip78C,
Eip93F, elB, Elp6, emb, emc, EMC5, ena, eRF3, esc, Etf-QO, ETHR, ETHR-RA, Exn, ey, eya, eyg, eyg-RA, fal, Fam92, Fas2, FASN1, Fatp3, fax, FeCH, FER,
Fhos, Fkbp14, Fkbp39, Fkbp59, fl(2)d, flfl, for, form3, form3-RA, FoxK, Frl, frtz, fs(1)h, fs(1)N, Fsn, ftz-f1, Fuca, FucTA, Fur1, fuz, fwd, fz, fz2, Gale, galectin,
galectin-RA, Galphai, Galphaq, Gbeta76C, GCS2alpha, Gdap2, Gef26-RC, GEFmeso, gfA-RA, Girdin, Gk2, GLaz, GLaz-RA, GlcT, glec, Gli, GLS, Glut4EF, Glycogenin-RB, Glyp, Gnf1, goe, Got2, Got2-RA, Gp150,
Gp150-RC, Gpat4, gpp, gprs, grnd, gro, grp, GstD11, gudu, Gug, gukh, GXIVsPLA2, Gycalpha99B, Gycbeta100B, Gyg, H15, Hacd2, hang, HDAC1, Hel25E, Hers, Hil, His2Av, HisRS, HmgD,
HmgZ, Hml, Hnf4, hoip, hpo, hppy, Hr39, Hrs, Hsp67Ba, htk, htl, HtrA2, Hydr2, ics, Ide, Idgf2, IFT52, Ih, Ih-RF, Ih-RH, IM18, imd, ImpL2, inaE, inc,
Indy, Inos, InR, IP3K1, IP3K1-RA, Ip6k, Irk3, jagn, Jarid2, Jasper, jdp, Jhbp1, Jheh1, JhI-21, jigr1, jim, jing, jog-RB, Jon65Ai, jp, Jra, jumu, Jupiter, jvl, kay,
kcc, Kdm3, kdn, kek1, kek1-RA, kek4, ken, Kif3C, klar, Klp98A, kmr, knrl, kon, kra, krimp, kuz, l(2)k09022, l(2)k10201, l(3)82Fd-RB, l(3)82Fd-RG, l(3)82Fd-RJ, l(3)82Fd-RM, l(3)82Fd-RN, l(3)82Fd-RQ, l(3)mbn,
l(3)neo38, l(3)psg2, Lac, lace, Lam, lama, LanB2, Lap1, larp, lectin-22C, lectin-28C, lin, lincRNA.331, Lk6, lmgA, lmgB, Lnk, lobo, loco, LpR2, Lrch, LRP1, LRR, LSm7, LysB,
LysS, M7BP, mad2, mahj, mam, mamo, mamo-RC, Mat1, Mbs, Mbs-RA, Mccc1, Mcm7, MCU, Mdh2, mdy, MED19, MED6, mEFTs, mEFTu1, Meltrin, Men, Men-b, Mes2, Mfe2, mfr,
MFS14, MFS3, Mgat2, mgl, mib1, mIF2, milt, miple2, mlt, Mmp1, Mmp1-RC, Mmp1-RD, MnM, Mnr, moody, Mpcp2, Mps1, mri, mrj, Mrp4, mRpL1, mRpL11, mRpL13, mRpL2, mRpL2-RA,
mRpL33, mRpL47, mRpS6, msn, mtd, MTF-1, mtgo, mthl1, mthl10, mthl14, MtnA, Mtp, Mtpalpha, mts, mtSSB, mub, mud, Mur11Da, mus301, Mvl, Myc, Myd88, Myo31DF, mys, N,
Naa80, nAChRalpha7, NaCP60E, Nap1, NaPi-III, Naxe, ND-B8, Nedd4, nej, Nelf-A, nemy, Nepl16, Nepl8, Nhe3, NHP2, NijB, NimC4, Nin, NLaz, nmo, nod, nolo, Non1, norpA, Nost,
Not1, Not1-RE, Np, Npc2a, Npc2b, nrm, nrv1, nrv2, Ntan1, Nuak, numb, Nup205, nxf4, Oat, Oatp30B, Oatp30B-RC, Oatp74D, obe, Obp99b, ocm, Ocrl, Ogdh, Oli, omd, ome,
Orc1, Orc4, Orct2, Orp8, Oscillin, osy, p38b, p47, P5cr-2, Paip2, Pak, pan, PAN3, Panx, Pax, Pax-RF, pbl, Pc, Pde11, Pde8, pdgy, Pdk1, pdm3, Pdp1, PDZ-GEF,
per, pes, Pex1, Pex19, Pez, Pez-RA, Pfk, Pgant4, Pgant9, Pgi, Pglym78, PGRP-LA, PhKgamma, PhKgamma-RA, Pi3K21B, Pi3K68D, Pi4KIIIalpha, pico, PIG-Wb, Pino, Pits, Pka-C1, Pka-C3, pkaap, Pkn,
Pldn, Pli, plu, plum, Pngl, pnt, Poc1, PolI, polo, Polr1D, Polr2I, PolrMT, Pomp, Pop2, Pop4, PpN58A, PQBP-1-RA, PQBP1, prage, PRAS40, Prip, Prosap, Prx2, psq, ptc,
PTP-ER, Pu, puc, pum, Pvf1, Pvr, Pvr-RA, Pvr-RF, px, px-RC, pyd, pyd-RJ, Pym, pzg, QIL1, r-l, Rab26, Rab32, RabGGTa, Rack1, Raf, Rala, Rap1, ras, raskol,
raw, Rca1, Rcc1, Reck, Reg-2, rempA, Reph, Rexo5, RFeSP, Rgl, Rh5, rho, rho-6, rho-6-RB, RhoBTB, RhoGAP100F, RhoGAP18B, RhoGAP18B-RD, RhoGAP93B, RhoGEF3, RhoL, RhoU, Rim2, Ripalpha, Rm62,
ro, robo-RB, robo1, robo2, RpL13A, RpL17, RpL22, RpL23, RpL23A, RpL3, RpL30, RpL34b, RpL41, RpL7, RpL7-like, RpL8, RpS10a, RpS11, RpS15, RpS15Aa, RpS17, RpS18, RpS19b, RpS2, RpS21,
RpS28a, RpS29, RpS3, RpS4, Rpt6R, Rsbp15, Rtnl1, Rtnl1-RD, Rubicon, salr, Samuel, santa-maria, santa-maria-RA, Sap-r, Sar1, Sc2, Sc2-RA, SC35, SC35-RB, scaf, SCaMC, scramb1, ScsbetaA, sd, sdk,
sdt, sdt-RB, sea, Sec61beta, Secp43, SecS, SelR, Sema1a, Sema1b, Sema2a, Serinc, Sesn, Set2, Setx, Sfxn1-3, Sfxn2, sgg, sgl, sgll, Sgs3, Sgt, Sgt1, SH3PX1, shg, Shmt,
shn, shn-RC, shot, shps, sick, side-II, sima, simj, Sin3A, Sirt1, Sirup, siz, SkpB, skpB-RA, sktl, sli, smal, smg, smo, smp-30, Smyd4-3, Smyd4-4, SNF4Agamma, Snp, sNPF,
snRNP-U1-C, SNRPG, Snx27, Snx3, Socs16D, Socs16D-RA, Socs36E, solo, Sox14, SP1173, sp3, Spag1, Spec2, spg, spi, spirit, Spn, Spn-RA, Spn28Db, Spn77Bb, SppL, Spt-I, Sqor, Src64B, srp,
Srrm1, Ssdp, Ssdp-RB, ssp3, SsRbeta, stc, stet, Stip1, stx, Su(dx), Su(var)2-HP2, Sur-8, Svil, svp, Swip-1, Sxl, Syn2, Syn2-RE, syndapin, T48, Taf1, TAF1B, Tailor, Tak1, tant,
tara, tau, Tb, Tbca, tej, Tektin-C, Ten-a, Tep4, TepIV-RA, TER94, TfIIA-S, TfIIEalpha, TfIIS, Tgi, Tim17b1, Timp, tinc, Tis11, tko, Tlk, tlk-RC, Tm1, TMEM216, TMS1-RA, tna,
tna-RB, toc, toc-RF, Toll-7, Tollo, Top2, tou, tow, TP53INP, Tpi, Tpst, Treh, Trf4-1, trh, Trissin, trn, trn-RA, trol, Trpm, Tsp39D, Tsp42Ed, Tsp42Ee, Tsp42Ef, Tsp66E, Tsp86D,
Tsp96F, Tspo, ttv, tud, tun, twit, tzn, U2af38, Uba1, Ubc6, Ubi-p63E, Uch-L5, Ufd1, Ufl1, Ugt316A1, Unc-115a, unc-119, Unc-76, unk, upd2, UQCR-Q, ush, uzip, vari, vari-RB,
vas, velo, Vha16-1, Vha55, Vha68-2, VhaAC39-2, vig, vkg, vkg-RA, Vm32E, vn, Vps33B, vri, vsg, vvl, wake, wapl, wcy, Wdr62, wgn, whd, wrm2, Wsck, yellow-g, yellow-g-RA,
yki, yrt, zip, Zip71B, Zip99C, Ziz, Zmynd8, ZnT41F, zormin, zpg
